# safrole

Organism: Homo sapiens
Source: DSigDB
Evidence: text mining of abstracts

Genes named with it (1):
- CYP2C8 (cytochrome P450 family 2 subfamily C member 8): PMID 22934566, 23112005, 20507880, 20507880, 20507880, 21459083
